Organism: Saccharomyces cerevisiae S288C
Source: Saccharomyces Genome Database phenotype annotations

Genes whose perturbation gives this phenotype (1):
- SUM1 (Sum1p): null, classical genetics, restricted energy (acetate restriction), lower frequency of asci with 1-2 spores than observed for wild-type in response to energy restrictio PMID:20716365

Phenotype: spore germination: abnormal (acetate)
Parent terms: is a spore germination: abnormal
